microRNA set: ACOT11
Species: Homo sapiens
Database: miEAA, miRTarBase mature

microRNAs (1):
hsa-miR-124-3p
